# RILMENIDINE

Organism: Homo sapiens
Source: DGIdb

Targets (4):
- NISCH (nischarin): agonist; ChEMBL
- CYP3A4 (cytochrome P450 family 3 subfamily A member 4): DTC
- CYP2D6 (cytochrome P450 family 2 subfamily D member 6 (gene/pseudogene)): DTC
- ADRA2C (adrenoceptor alpha 2C): TTD
